Organism: Mus musculus
Source: Gene Ontology annotations
Aspect: biological process
Evidence codes: IBA biological aspect of ancestor; IC inferred by curator; IEA electronic annotation; IMP mutant phenotype; ISO sequence orthology

Genes annotated directly (1):
- Hprt1: acts upstream of or within, IMP (occurs in astrocyte; occurs in cerebral cortex) PMID:10037486; IC PMID:1235912; IMP PMID:3029599 | involved in, IBA; ISO; IEA

Further genes annotated to more specific terms (7):
Xdh, Urah, Prps1, Uox, Prps1l3, Urad, Ada

GO term: hypoxanthine metabolic process
The chemical reactions and pathways involving hypoxanthine, 6-hydroxy purine, an intermediate in the degradation of adenylate. Its ribonucleoside is known as inosine and its ribonucleotide as inosinate.
Identifier: GO:0046100
Synonyms: hypoxanthine metabolism
Parent terms: is a purine nucleobase metabolic process
Child terms with annotated genes: hypoxanthine catabolic process (4); hypoxanthine biosynthetic process (4)
